Panel: Congenital Stationary Night Blindness
Organism: Homo sapiens
Source: PanelApp Australia gene panels (green: diagnostic grade; amber: borderline; red: low evidence)
This panel was developed and is maintained by RMH and is a consensus panel used by VCGS. Consider using the broader Retinal Disorders superpanel when ophthalmological findings are not specific for this sub-group of disorders, particularly in individuals early in the diagnostic trajectory or where additional features are present.
Parent terms: is a Ophthalmological disorders

Genes on the panel (21):
- CHM (CHM Rab escort protein): green, (x-linked; Choroideremia (degeneration of the choriocapillaris, the retinal pigment epithelium, and the photoreceptor of the eye))
- PDE6B (phosphodiesterase 6B): green, (monoallelic; Night blindness, congenital stationary, autosomal dominant 2, 163500; Retinitis pigmentosa) PMID:17044014 PMID:24760071
- ITM2B (integral membrane protein 2B): red, (monoallelic; ?Retinal dystrophy with inner retinal dysfunction and ganglion cell abnormalities MIM#616079) PMID:24026677
- RHO (rhodopsin): green, (both monoallelic and biallelic; Retinitis punctata albescens; Retinitis  pigmentosa)
- RPE65 (retinoid isomerohydrolase RPE65): green, (biallelic; Retinitis  pigmentosa 20; Leber congenital amaurosis 2, 204100)
- EGFLAM (EGF like, fibronectin type III and laminin G domains): amber, (biallelic; Congenital stationary night blindness MONDO:0016293, EGFLAM-related) PMID:41343198 PMID:18641643
- GNB3 (G protein subunit beta 3): green, (biallelic; Night blindness, congenital stationary, type 1H, MIM# 617024) PMID:27063057 PMID:17065478
- CABP4 (calcium binding protein 4): green, (biallelic; Night blindness, congenital stationary (incomplete), 2B, autosomal recessive, 610427) PMID:16960802 PMID:19074807
- RIMS2 (regulating synaptic membrane exocytosis 2): green, (biallelic; nystagmus; retinal dysfunction) PMID:32470375
- RDH5 (retinol dehydrogenase 5): green, (both monoallelic and biallelic; Fundus albipunctatus (MIM#136880); Congenital Stationary Night Blindness) PMID:15790919 PMID:14718298
- GNAT1 (G protein subunit alpha transducin 1): green, (both monoallelic and biallelic; Night blindness, congenital stationary, autosomal dominant 3, 610444)
- CACNA2D4 (calcium voltage-gated channel auxiliary subunit alpha2delta 4): green, (biallelic; Retinal cone dystrophy 4, 610478; Congenital Stationary Night Blindness)
- SAG (S-antigen visual arrestin): green, (biallelic; Oguchi disease-1, MIM# 258100) PMID:7670478 PMID:9565049
- CACNA1F (calcium voltage-gated channel subunit alpha1 F): green, (x-linked; Cone-rod dystropy, X-linked, 3, 300476; Aland Island eye disease, 300600)
- GRM6 (glutamate metabotropic receptor 6): green, (biallelic; Night blindness, congenital stationary (complete), 1B, autosomal recessive, 257270) PMID:22008250
- TRPM1 (transient receptor potential cation channel subfamily M member 1): green, (biallelic; Night blindness, congenital stationary (complete), 1C, autosomal recessive, 613216)
- LRIT3 (leucine rich repeat, Ig-like and transmembrane domains 3): green, (biallelic; Night blindness, congenital stationary (complete), 1F, autosomal recessive, 615058) PMID:23246293 PMID:24598786
- SLC24A1 (solute carrier family 24 member 1): green, (biallelic; Night blindness, congenital stationary (complete), 1D, autosomal recessive, 613830)
- NYX (nyctalopin): green, (x-linked; Night blindness, congenital stationary (complete), 1A, X-linked, 310500) PMID:11062471 PMID:11062472
- GPR179 (G protein-coupled receptor 179): green, (biallelic; Night blindness, congenital stationary (complete), 1E, autosomal recessive, 614565) PMID:22325361
- GRK1 (G protein-coupled receptor kinase 1): green, (biallelic; Oguchi disease-2, 613411) PMID:17070587 PMID:33252155
